# short forehead

Organism: Mus musculus
Source: Mouse Genome Informatics, Mammalian Phenotype annotations of single-gene genotypes

an abnormally decreased height of the forehead

Genes whose perturbation gives this phenotype (1):
- Ccm2 (cerebral cavernous malformation 2): Ccm2<tm1Sbn>/Ccm2<tm1Sbn> PMID:21596842

Identifier: MP:0030044
Synonyms: decreased forehead height; reduced forehead height; shortened forehead
Parent terms: is a small forehead
